Organism: Canis lupus familiaris
Source: Gene Ontology annotations
Aspect: biological process
Evidence codes: IBA biological aspect of ancestor; IEA electronic annotation

Genes annotated directly: involved in, IBA; IEA (5):
A0A8I3QB47, DBN1, LDB3, PDLIM1, PDLIM2

Genes annotated directly: involved in, IEA (7):
PDLIM4, PDLIM5, FXR1, HOXA2, PDLIM3, SVIL, SPEG

Further genes annotated to more specific terms (184):
A0A8I3ML75, A0A8I3PEZ2, A0A8I3PVT0, A0A8I3Q9G4, ACTA1, ACTN2, ACTN3, ACVR1, ADAMTS5, ADGRB3, ALPK2, ALPK3, ANHX, ANKRD1, ASB2, BMP10, BMP4, BMPR1A, CAR1, CASQ2, CAV2, CD9, CFLAR, CHRNB1, CHRND,
CSRP1, CSRP2, CSRP3, DAG1, DDX17, DES, DLL4, DMD, DOCK1, DOCK2, DOCK5, DSP, DYSF, EDNRA, EDNRB, EFEMP2, ENG, EPAS1, FBXO40, FER1L5, FHL1, FHL2, FHOD3, FLII, FOXH1,
FOXP2, GATA6, GLMN, GREM1, HAND1, HDGFL2, HEY2, HINFP, IGSF22, IRX3, ISL1, KDM1A, KDM6B, KLHL40, KLHL41, KY, LEMD2, LMOD1, LMOD2, LMOD3, LOC119870089, LOC487079, LRRC10, MAML1, MAPK12,
MED1, MEF2A, MEGF10, MESP1, MRTFA, MRTFB, MSC, MSTN, MTLN, MYBPC1, MYBPC2, MYBPC3, MYBPH, MYBPHL, MYF5, MYF6, MYH11, MYH14, MYH7, MYL11, MYL12B, MYL2, MYL3, MYLK, MYLK2,
MYLK3, MYMK, MYMX, MYOCD, MYOD1, MYOF, MYOG, MYOM1, MYOM2, MYOM3, MYORG, MYOZ2, MYOZ3, MYPN, NEB, NEBL, NEURL2, NKX2-6, NOG, NOTCH1, NPHS1, NRAP, PAX7, PDGFRA, PDGFRB,
PGM5, PKP2, PLEC, PLEKHM3, POPDC1, POPDC2, POPDC3, POU4F1, PRICKLE1, PROX1, PTGFRN, QKI, RTL1, RYR1, S1PR1, SCN11A, SCUBE1, SCUBE2, SCUBE3, SDC1, SELENON, SEMA4C, SGCB, SHOX2, SIK1,
SIX1, SIX4, SKI, SMAD4, SMAD7, SORT1, SRF, STRA6, SYNE1, TBX2, TBX20, TBX5, TCAP, TCF21, TCF7L2, TGFB1, TGFB2, TMEM182, TMEM204, TMOD1, TMOD3, TMOD4, TNNC1, TNNT1, TNNT2,
TNNT3, TTN, VPS54, VRK3, WDR1, WNT3A, ZFPM1, ZFPM2, ZNHIT1

GO term: muscle structure development
The progression of a muscle structure over time, from its formation to its mature state. Muscle structures are contractile cells, tissues or organs that are found in multicellular organisms.
Identifier: GO:0061061
Parent terms: is a animal gross anatomical part developmental process
Child terms with annotated genes: muscle organ development (82); muscle cell differentiation (133); myoblast differentiation (14)
